microRNA set: GGCUCAG
Species: Gallus gallus
Database: miEAA, miRBase Seed family mature

microRNAs (1):
gga-miR-24-3p
